# protein-DNA complex disassembly

Organism: Rattus norvegicus
Source: Gene Ontology annotations
Aspect: biological process
Evidence codes: IEA electronic annotation; ISO sequence orthology

The disaggregation of a protein-DNA complex into its constituent components.

Genes annotated directly (2):
- Myc (MYC proto-oncogene, bHLH transcription factor): involved in, ISO
- Rpl23 (ribosomal protein L23): involved in, IEA; ISO

Further genes annotated to more specific terms (31):
Atad2, Atad2b, Fignl1, Firrm, Grwd1, H2ac1, H2ac10, H2ac12, H2ac18, H2ac20, H2ac21, H2ac23, H2ac25, H2ac4, H2aj, H2ax, H2bc1, Hist1h2ac, Hist1h2af, Hist1h2ah, Hist1h2ai, hist1h2ail2, Hist1h2al1, Hist1h2an, Hist2h2aa2,
LOC100910554, Mpo, Smarca4, Ssrp1, Supt16h, Tnp1

Identifier: GO:0032986
Synonyms: DNA-protein complex disassembly
Parent terms: is a protein-containing complex disassembly; is a protein-DNA complex organization
Child terms with annotated genes: nucleosome disassembly (29); DNA recombinase disassembly (2)
